AREL1 (Homo sapiens): relations recorded in curated interaction databases

AREL1 interacts with ATP2A3 (BioGRID) [PMID 33961781]; C3orf52 (BioGRID) [PMID 33961781]; CRKL (IntAct/BioGRID) [PMID 25814554]; DIABLO (BioGRID) [PMID 23479728]; EVA1B (BioGRID) [PMID 33961781]; GSK3B (BioGRID) [PMID 27162139]; HNF4A (BIND) [PMID 14988562]; HSP90AA1 (BioGRID) [PMID 22939624]; HSP90AB1 (IntAct) [PMID 22939624]; HTRA2 (BioGRID) [PMID 23479728]; KCNA2 (BioGRID) [PMID 33961781]; LRRTM1 (IntAct/BioGRID) [PMID 28514442, 33961781]; MFSD4A (BioGRID) [PMID 33961781]; MTX1 (BioGRID) [PMID 34584540]; MTX2 (BioGRID) [PMID 34584540]; OTULINL (BioGRID) [PMID 31056421]; PCDHGA5 (IntAct/BioGRID) [PMID 28514442, 33961781]; PCDHGB2 (BioGRID) [PMID 33961781]; PCDHGB4 (IntAct/BioGRID) [PMID 28514442, 33961781]; PCDHGC4 (BioGRID) [PMID 33961781]; PIAS4 (BioGRID) [PMID 27162139]; SEPTIN4 (BioGRID) [PMID 23479728]; TMT1A (BioGRID) [PMID 34079125]; UBC (BioGRID) [PMID 25723849, 25752577, 28943312]; UBE2D1 (BioGRID) [PMID 23479728, 25723849, 26949039, 27162139].
AREL1 interacts with UBE2D2 (BioGRID) [PMID 25723849]; UBE2D3 (BioGRID) [PMID 25723849]; UBE2L3 (BioGRID) [PMID 25723849, 25752577, 27162139]; ZNRF4 (IntAct/BioGRID) [PMID 28514442, 33961781].